MP_IMPAIRED_COMPLEMENT_ALTERNATIVE_PATHWAY
Mus musculus, MSigDB 2026.2.Mm, Mammalian Phenotype Ontology

abnormal function of the plasma protein cascade triggered by direct contact with pathogen surfaces

Exact source: MP:0002472

Members (8):
C3 Cd55 Cfb Cfd Cfi Cfp Cpb2 Masp1
